Relations of Homo sapiens EI24 in curated interaction databases, through Pathway Commons

EI24 interacts with ASPH (BioGRID) [PMID 33961781]; ATP1A3 (BioGRID) [PMID 33961781]; ATP2A1 (BioGRID) [PMID 34079125]; ATP5F1C (BioGRID) [PMID 33961781]; ATP5IF1 (BioGRID) [PMID 33961781]; ATP5PB (BioGRID) [PMID 33961781]; ATP5PF (BioGRID) [PMID 33961781]; B3GAT1 (BioGRID) [PMID 34079125]; BCAP31 (BioGRID) [PMID 34079125]; BNIP2 (IntAct/BioGRID) [PMID 32296183]; CANX (BioGRID) [PMID 35271311]; CCDC47 (BioGRID) [PMID 35271311]; CCR8 (IntAct/BioGRID) [PMID 28298427]; CKAP4 (BioGRID) [PMID 34079125]; COPB2 (BioGRID) [PMID 35271311]; DERL1 (BioGRID) [PMID 34079125]; EDEM1 (BioGRID) [PMID 32423001]; ELOVL5 (BioGRID) [PMID 34079125]; EMC9 (BioGRID) [PMID 35271311]; ERGIC1 (BioGRID) [PMID 34079125]; FZD7 (BioGRID) [PMID 33961781]; GPR35 (BioGRID) [PMID 33961781]; GPR84 (BioGRID) [PMID 33961781]; H4C1 (BioGRID) [PMID 30804502]; H4C11 (BioGRID) [PMID 30804502].
EI24 interacts with H4C12 (BioGRID) [PMID 30804502]; H4C13 (BioGRID) [PMID 30804502]; H4C14 (BioGRID) [PMID 30804502]; H4C15 (BioGRID) [PMID 30804502]; H4C16 (BioGRID) [PMID 30804502]; H4C2 (BioGRID) [PMID 30804502]; H4C3 (BioGRID) [PMID 30804502]; H4C4 (BioGRID) [PMID 30804502]; H4C5 (BioGRID) [PMID 30804502]; H4C6 (BioGRID) [PMID 30804502]; H4C8 (BioGRID) [PMID 30804502]; H4C9 (BioGRID) [PMID 30804502]; HDAC2 (BioGRID) [PMID 30737378]; HRAS (IntAct) [PMID 30194290]; HSCB (IntAct/BioGRID) [PMID 28380382]; HSD17B11 (BioGRID) [PMID 34079125]; HSD3B7 (BioGRID) [PMID 34079125]; IFT70B (IntAct/BioGRID) [PMID 27173435]; KCNK1 (BioGRID) [PMID 33961781]; KRAS (IntAct/BioGRID) [PMID 30194290]; LAMP2 (BioGRID) [PMID 34079125]; LNPK (BioGRID) [PMID 34079125]; LPAR2 (BioGRID) [PMID 33961781]; LRRC59 (BioGRID) [PMID 34079125]; MARCKS (BioGRID) [PMID 34079125].
EI24 interacts with MFSD4A (BioGRID) [PMID 33961781]; NCLN (BioGRID) [PMID 35271311]; NRAS (IntAct/BioGRID) [PMID 30194290]; NUP62 (BioGRID) [PMID 33961781]; OPALIN (BioGRID) [PMID 33961781]; OTULINL (BioGRID) [PMID 31056421]; P2RY1 (BioGRID) [PMID 33961781]; PGRMC2 (IntAct/BioGRID) [PMID 32296183]; PILRB (BioGRID) [PMID 33961781]; PLEKHA4 (BioGRID) [PMID 31091453]; POMK (IntAct/BioGRID) [PMID 32707033]; PRKN (BioGRID) [PMID 32929329]; RAB5C (BioGRID) [PMID 34079125]; RABAC1 (IntAct/BioGRID) [PMID 32296183]; RALB (IntAct/BioGRID) [PMID 27173435]; REEP5 (BioGRID) [PMID 34079125]; RNF4 (BioGRID) [PMID 29180619]; RPN1 (BioGRID) [PMID 34079125]; RPN2 (BioGRID) [PMID 34079125]; RTN4 (BioGRID) [PMID 35271311]; SEC61B (BioGRID) [PMID 34079125]; SEC62 (BioGRID) [PMID 34079125]; SLC15A3 (IntAct/BioGRID) [PMID 30833792]; SLC16A11 (IntAct) [PMID 28666119]; SLC2A1 (BioGRID) [PMID 33961781].
EI24 interacts with SLC39A4 (BioGRID) [PMID 33961781]; SSR1 (BioGRID) [PMID 34079125]; STIM1 (BioGRID) [PMID 34079125]; STOM (IntAct/BioGRID) [PMID 27173435]; TCTN3 (IntAct/BioGRID) [PMID 26638075]; TGOLN2 (BioGRID) [PMID 35696571]; TIPARP (BioGRID) [PMID 35439318]; TMED8 (IntAct/BioGRID) [PMID 32296183]; TMEM14B (IntAct/BioGRID) [PMID 32296183]; TMT1A (BioGRID) [PMID 34079125]; TSPAN15 (BioGRID) [PMID 33961781]; UBE2D1 (IntAct) [PMID 19549727]; UBE2D2 (IntAct) [PMID 19549727]; UNC93B1 (IntAct/BioGRID) [PMID 30833792]; VIPR1 (BioGRID) [PMID 33961781]; VIPR2 (BioGRID) [PMID 33961781]; YIPF3 (BioGRID) [PMID 33961781]; YIPF5 (BioGRID) [PMID 35271311].